Module: mismatch repair (II) (M22.1)
Species: Homo sapiens
Database: Blood transcription modules (Li and others, 2014)

Genes (13):
RFC5, RPA1, EXO1, RFC4, MLH1, MSH2, MSH6, RFC3, POLD1, RPA3, PCNA, RFC2, POLD3
